17150101-Figure5b
Homo sapiens, Enrichr library GeneSigDB

Study: PMID:17150101
Set type: gene signatures transcribed from tables of published papers
Resource: https://pubmed.ncbi.nlm.nih.gov/22110038/

Genes (39):
- NPEPPS (aminopeptidase puromycin sensitive)
- KIF23 (kinesin family member 23)
- BTG2 (BTG anti-proliferation factor 2)
- FAM174A (family with sequence similarity 174 member A)
- CCND1 (cyclin D1)
- RNF103 (ring finger protein 103)
- SLC39A6 (solute carrier family 39 member 6)
- TAP1 (transporter 1, ATP binding cassette subfamily B member)
- FOXM1 (forkhead box M1)
- RFC4 (replication factor C subunit 4)
- CDK1 (cyclin dependent kinase 1)
- TOP2A (DNA topoisomerase II alpha)
- NEO1 (neogenin 1)
- AURKA (aurora kinase A)
- CEP55 (centrosomal protein 55)
- NCAPH2 (non-SMC condensin II complex subunit H2)
- TCEAL1 (transcription elongation factor A like 1)
- PTTG1 (PTTG1 regulator of sister chromatid separation, securin)
- ATOSA (atos homolog A)
- POLD1 (DNA polymerase delta 1, catalytic subunit)
- CDC25B (cell division cycle 25B)
- CKS1B (CDC28 protein kinase regulatory subunit 1B)
- CDC25C (cell division cycle 25C)
- GATA3 (GATA binding protein 3)
- CCNA2 (cyclin A2)
- DDB2 (damage specific DNA binding protein 2)
- AC004971.1
- MIS18A (MIS18 kinetochore protein A)
- MCM3 (minichromosome maintenance complex component 3)
- GASK1B (golgi associated kinase 1B)
- APH1B (aph-1B gamma-secretase subunit)
- AL132777.1
- PREP (prolyl endopeptidase)
- CENPF (centromere protein F)
- GGH (gamma-glutamyl hydrolase)
- TC2N (tandem C2 domains, nuclear)
- ATAD2 (ATPase family AAA domain containing 2)
- RERG (RAS like estrogen regulated growth inhibitor)
- FNBP1 (formin binding protein 1)
